# atrial heart septal defect

Organism: Rattus norvegicus
Source: Rat Genome Database disease ontology annotations
Evidence codes: ISO sequence orthology

A heart septal defect located in in the septum that separates the two atria of the heart.

Genes annotated directly (143):
- Abcc8 (ATP binding cassette subfamily C member 8): ISO from ClinVar PMID:25741868
- Acadvl (acyl-CoA dehydrogenase, very long chain): ISO from ClinVar PMID:17999356
- Acta2 (actin alpha 2, smooth muscle): ISO from ClinVar PMID:15138499
- Actl6a (actin-like 6A): ISO from ClinVar PMID:25741868
- Adnp (activity-dependent neuroprotector homeobox): ISO from ClinVar PMID:25741868
- Afg3l2 (AFG3 like matrix AAA peptidase subunit 2): ISO from ClinVar PMID:25741868
- Aldh18a1 (aldehyde dehydrogenase 18 family, member A1): ISO from ClinVar PMID:25741868
- Alx4 (ALX homeobox 4): ISO from ClinVar PMID:19692347
- Arid1a (AT-rich interaction domain 1A): ISO from ClinVar PMID:25741868
- Asah1 (N-acylsphingosine amidohydrolase 1): ISO from ClinVar PMID:24355074
- Atrx (ATRX, chromatin remodeler): ISO from ClinVar PMID:10995512
- Auts2 (activator of transcription and developmental regulator AUTS2): ISO from ClinVar PMID:25741868
- Bmp4 (bone morphogenetic protein 4): susceptibility, ISO PMID:25022354
- Braf (B-Raf proto-oncogene, serine/threonine kinase): ISO from ClinVar PMID:16439621
- Carm1 (coactivator-associated arginine methyltransferase 1): ISO from ClinVar PMID:25741868
- Cc2d2a (coiled-coil and C2 domain containing 2A): ISO from ClinVar PMID:16199547
- Cdk13 (cyclin-dependent kinase 13): ISO from ClinVar PMID:25741868
- Cep120 (centrosomal protein 120): ISO from ClinVar PMID:25251415
- Cftr (CF transmembrane conductance regulator): ISO from ClinVar PMID:25741868
- Chd7 (chromodomain helicase DNA binding protein 7): ISO from ClinVar PMID:16400610
- Cited2 (Cbp/p300 interacting transactivator with ED-rich tail 2): ISO from ClinVar PMID:25741868
- Cltc (clathrin heavy chain): ISO from ClinVar PMID:25741868
- Col1a2 (collagen type I alpha 2 chain): ISO from ClinVar PMID:16705691
- Commd8 (COMM domain containing 8): ISO from ClinVar PMID:25741868
- Coq8a (coenzyme Q8A): ISO from ClinVar PMID:25741868
- Crebbp (CREB binding lysine acetyltransferase): ISO from ClinVar PMID:20684013
- Ctnnb1 (catenin beta 1): ISO from ClinVar PMID:25741868
- Cul3 (cullin 3): ISO from ClinVar PMID:28492532
- Cul9 (cullin 9): ISO from ClinVar PMID:25741868
- Cyfip1 (cytoplasmic FMR1 interacting protein 1): ISO from ClinVar PMID:25741868
- Cyp11a1 (cytochrome P450, family 11, subfamily a, polypeptide 1): ISO from ClinVar PMID:15507506
- Cyp11b3 (cytochrome P450, family 11, subfamily b, polypeptide 3): ISO from ClinVar PMID:25741868
- Ddx3x (DEAD-box helicase 3, X-linked): ISO from ClinVar PMID:25741868
- Deaf1 (DEAF1 transcription factor): ISO from ClinVar PMID:25741868
- Dhcr7 (7-dehydrocholesterol reductase): ISO from ClinVar PMID:10814720
- Dmd (dystrophin): ISO from ClinVar PMID:25741868
- Dnmt3a (DNA methyltransferase 3 alpha): ISO from ClinVar PMID:25741868
- Ehmt1 (euchromatic histone lysine methyltransferase 1): ISO from ClinVar PMID:25741868
- Ep300 (EP300 lysine acetyltransferase): ISO from ClinVar PMID:25741868
- Ercc2 (ERCC excision repair 2, TFIIH core complex helicase subunit): ISO from ClinVar PMID:25741868
- Ercc6l2 (ERCC excision repair 6 like 2): ISO from ClinVar PMID:24507776
- Evc (EvC ciliary complex subunit 1): ISO from ClinVar PMID:17576681
- Exosc9 (exosome component 9): ISO from ClinVar PMID:25741868
- Fat4 (FAT atypical cadherin 4): ISO from ClinVar PMID:25741868
- Fgfr2 (fibroblast growth factor receptor 2): ISO from ClinVar PMID:15523615
- Fgfr3 (fibroblast growth factor receptor 3): ISO from ClinVar PMID:10053006
- Gata4 (GATA binding protein 4): ISO from ClinVar PMID:15863664; ISO PMID:21373748; ISO PMID:27418595
- Gatad2b (GATA zinc finger domain containing 2B): ISO from ClinVar PMID:11756549
- Haao (3-hydroxyanthranilate 3,4-dioxygenase): ISO from ClinVar PMID:25741868
- Hbb-b1 (hemoglobin, beta adult major chain): ISO from ClinVar PMID:15181845
- Hcfc1 (host cell factor C1): ISO from ClinVar PMID:28492532
- Hdac8 (histone deacetylase 8): ISO from ClinVar PMID:25741868
- Hesx1 (HESX homeobox 1): ISO from ClinVar PMID:19093031
- Huwe1 (HECT, UBA and WWE domain containing E3 ubiquitin protein ligase 1): ISO from ClinVar PMID:25741868
- Ildr1 (immunoglobulin-like domain containing receptor 1): ISO from ClinVar PMID:24033266
- Invs (inversin): ISO from ClinVar PMID:12872123
- Isl1 (ISL LIM homeobox 1): susceptibility, ISO PMID:24634231
- Kansl1 (KAT8 regulatory NSL complex subunit 1): ISO from ClinVar PMID:24056718
- Kat6a (lysine acetyltransferase 6A): ISO from ClinVar PMID:17374998
- Kcnh1 (potassium voltage-gated channel subfamily H member 1): ISO from ClinVar PMID:25741868
- Kdm3b (lysine demethylase 3B): ISO from ClinVar PMID:25741868
- Kdm5c (lysine demethylase 5C): ISO from ClinVar PMID:15586325
- Kmt2d (lysine methyltransferase 2D): ISO from ClinVar PMID:25741868
- Kras (KRAS proto-oncogene, GTPase): ISO from ClinVar PMID:16474405
- Krt9 (keratin 9): ISO from ClinVar PMID:22262370
- Kynu (kynureninase): ISO from ClinVar PMID:25741868
- Lama2 (laminin subunit alpha 2): ISO from ClinVar PMID:28492532
- Lama5 (laminin subunit alpha 5): ISO from ClinVar PMID:25741868
- Lrrc8a (leucine rich repeat containing 8 VRAC subunit A): ISO from ClinVar PMID:25741868
- Ltbp4 (latent transforming growth factor beta binding protein 4): ISO from ClinVar PMID:25741868
- Magel2 (MAGE family member L2): ISO from ClinVar PMID:25741868
- Map2k2 (mitogen activated protein kinase kinase 2): ISO from ClinVar PMID:17366577
- Med13l (mediator complex subunit 13L): ISO from ClinVar PMID:25741868
- Megf10 (multiple EGF-like domains 10): ISO from ClinVar PMID:25741868
- Mid1 (midline 1): ISO from ClinVar PMID:25741868
- Mink1 (misshapen-like kinase 1): ISO from ClinVar PMID:25741868
- Mn1 (MN1 proto-oncogene, transcriptional regulator): ISO from ClinVar PMID:25741868
- Msh6 (mutS homolog 6): ISO from ClinVar PMID:15483016
- Myh11 (myosin heavy chain 11): ISO from ClinVar PMID:25741868
- Myh6 (myosin heavy chain 6): ISO from CTD PMID:15735645; ISO PMID:15735645; ISO from ClinVar PMID:25741868
- Mylk (myosin light chain kinase): ISO from ClinVar PMID:21055718
- Myo15a (myosin XVA): ISO from ClinVar PMID:21917145
- Myt1l (myelin transcription factor 1-like): ISO from ClinVar PMID:25741868
- Naa15 (N(alpha)-acetyltransferase 15, NatA auxiliary subunit): ISO from ClinVar PMID:25741868
- Nkx2-5 (NK2 homeobox 5): ISO from ClinVar PMID:10587520; ISO PMID:21188375; ISO PMID:25742962
- Nog (noggin): ISO from ClinVar PMID:25741868
- Notch1 (notch receptor 1): ISO from ClinVar PMID:16025100
- Notch2 (notch receptor 2): ISO from ClinVar PMID:16773578
- Nprl3 (NPR3-like, GATOR1 complex subunit): ISO from ClinVar PMID:28492532
- Nsd1 (nuclear receptor binding SET domain protein 1): ISO from ClinVar PMID:15742365
- Nuf2 (NUF2 component of NDC80 kinetochore complex): ISO from ClinVar PMID:25741868
- Obsl1 (obscurin like cytoskeletal adaptor 1): ISO from ClinVar PMID:25741868
- Opa1 (OPA1, mitochondrial dynamin like GTPase): ISO from ClinVar PMID:25741868
- Pex1 (peroxisomal biogenesis factor 1): ISO from ClinVar PMID:10447258
- Phf6 (PHD finger protein 6): ISO from ClinVar PMID:12415272
- Phip (PHIP subunit of CUL4-Ring ligase complex): ISO from ClinVar PMID:25741868
- Pias3 (protein inhibitor of activated STAT, 3): ISO from ClinVar PMID:25741868
- Pigt (phosphatidylinositol glycan anchor biosynthesis, class T): ISO from ClinVar PMID:24906948
- Pms2 (PMS1 homolog 2, mismatch repair system component): ISO from ClinVar PMID:21376568
- Pogz (pogo transposable element derived with ZNF domain): ISO from ClinVar PMID:21518873
- Pqbp1 (polyglutamine binding protein 1): ISO from ClinVar; ISO from CTD PMID:16740914
- Ptdss1 (phosphatidylserine synthase 1): ISO from ClinVar PMID:25741868
- Ptpn11 (protein tyrosine phosphatase, non-receptor type 11): ISO from ClinVar PMID:11992261
- Puf60 (poly-U binding splicing factor 60): ISO from ClinVar PMID:18059478
- Rad51 (RAD51 recombinase): ISO from ClinVar PMID:25741868
- Rere (arginine-glutamic acid dipeptide repeats): ISO from ClinVar PMID:25741868
- Rit1 (Ras-like without CAAX 1): ISO from ClinVar PMID:23791108
- Rmnd1 (required for meiotic nuclear division 1 homolog): ISO from ClinVar PMID:23022099
- Sbds (Sbds, ribosome maturation factor): ISO from ClinVar PMID:12496757
- Scn4a (sodium voltage-gated channel alpha subunit 4): ISO from ClinVar PMID:15596759
- Setbp1 (SET binding protein 1): ISO from ClinVar PMID:25741868
- Sh3bp2 (SH3-domain binding protein 2): ISO from ClinVar PMID:28492532
- Ski (Ski proto-oncogene): ISO from ClinVar PMID:23023332
- Smarca4 (SWI/SNF related BAF chromatin remodeling complex subunit ATPase 4): ISO from ClinVar PMID:25741868
- Smc1a (structural maintenance of chromosomes 1A): ISO from ClinVar PMID:17273969
- Smc3 (structural maintenance of chromosomes 3): ISO from ClinVar PMID:25741868
- Sos1 (SOS Ras/Rac guanine nucleotide exchange factor 1): ISO from ClinVar PMID:17143282; ISO PMID:17143285
- Spop (speckle type BTB/POZ protein): ISO from ClinVar PMID:25741868
- Srrt (serrate, RNA effector molecule): ISO from ClinVar PMID:25741868
- Stim1 (stromal interaction molecule 1): ISO from ClinVar PMID:25741868
- Surf1 (SURF1, cytochrome c oxidase assembly factor): ISO from ClinVar PMID:28492532
- Tbr1 (T-box brain transcription factor 1): ISO from ClinVar PMID:25741868
- Tbx2 (T-box transcription factor 2): ISO from ClinVar PMID:25741868; ISO PMID:30525309
- Tbx20 (T-box transcription factor 20): susceptibility, ISO PMID:26675025
- Tcf20 (transcription factor 20): ISO from ClinVar PMID:25741868
- Tgfbr2 (transforming growth factor, beta receptor 2): ISO from ClinVar PMID:18781618
- Trio (trio Rho guanine nucleotide exchange factor): ISO from ClinVar PMID:25741868
- Trip12 (thyroid hormone receptor interactor 12): ISO from ClinVar PMID:25741868
- Tsc1 (TSC complex subunit 1): ISO from ClinVar PMID:22161988
- Tsc2 (TSC complex subunit 2): ISO from ClinVar PMID:21572417
- Uba2 (ubiquitin-like modifier activating enzyme 2): ISO from ClinVar PMID:25741868
- Ube2i (ubiquitin-conjugating enzyme E2I): ISO from ClinVar PMID:25741868
- Unc80 (unc-80 subunit of NALCN channel complex): ISO from ClinVar PMID:16199547
- Usp9x (ubiquitin specific peptidase 9, X-linked): ISO from ClinVar PMID:25741868
- Vars2 (valyl-tRNA synthetase 2, mitochondrial): ISO from ClinVar PMID:25741868
- Vps13b (vacuolar protein sorting 13 homolog B): ISO from ClinVar PMID:15141358
- Wwc3 (WWC family member 3): ISO from ClinVar PMID:25741868
- Wwox (WW domain-containing oxidoreductase): ISO from ClinVar PMID:25741868
- Xylt2 (xylosyltransferase 2): ISO from ClinVar PMID:26027496
- Zbtb10 (zinc finger and BTB domain containing 10): ISO from ClinVar PMID:25741868
- Zfp532 (zinc finger protein 532): ISO from ClinVar PMID:25741868
- Zfpm2 (zinc finger protein, multitype 2): ISO PMID:25196150
- Zfx (zinc finger protein X-linked): ISO from ClinVar PMID:25741868

Genes annotated directly: ISO from ClinVar (27):
Actg1, Amotl1, Arid1b, Asxl1, Atp6ap1, Baz2b, Cacna1a, Champ1, Cic, Col2a1, Dyrk1a, Eif5a, Hnmt, Kdm5b, Kdm6a, Kif5b, Kmt2a, Kmt5b, Myrf, Nrxn2, Pafah1b1, Senp7, Shoc2, Slc35a2, Taf1c,
Tbx5, Zeb2

Further genes annotated to more specific terms (104):
Aar2 Abcc9 Acta1 Actc1 Adamts3 Aff4 Ago1 Ago2 Ago4 Ahcy Ap4m1 Asxl3 Bicd2 Bmp2 Bmp5 Bmp7 Ccdc22 Ccn1 Ccnd2 Cdh23 Cenpf Cntn6 Col1a1 Col3a1 Col4a2
Creld1 Cript Cul7 Depdc5 Dhx9 Dnah11 Dok7 Dot1l Dpysl5 Eftud2 Eln Ephb4 Fbxl4 Fgfr1 Flnc Foxf1 Foxp1 G6pc3 Gata6 Gja1 Glyr1 Gnb1 Gria4 Hadhb Ift172
Impdh2 Kat6b Kdm5a Kif7 Klhl7 Larp7 Loxhd1 Lrp2 Lztr1 Mdfic Mipep Mks1 Mrtfb Msto1 Mtfmt Naa30 Nav2 Nr1d2 Ntf3 Pcgf2 Pclo Pdha1 Piezo2 Pigq Pik3ca
Raf1 Recql4 Rnaseh2b Sall1 Sall4 Satb2 Setd5 Shh Shox1 Slc30a9 Smad4 Smarcal1 Smarce1 Son Sox5 Tbx19 Tcof1 Tecpr1 Tgfb2 Tll1 Tlr9 Tmem208 Tpm1 Tspear Tubb5
Txnl4a Tyr Vps35l Washc5

Identifier: DOID:1882
Synonyms: atrial septal defect; atrial septal defects; atrioseptal defect; auricular septal defect; congenital atrial septal defect; interatrial septal defect
Parent terms: is a heart septal defect
Child terms with annotated genes: atrioventricular septal defect (29); rapadilino syndrome (1); Holt-Oram syndrome (3); Ritscher-Schinzel syndrome (5); central conducting lymphatic anomaly (2); atrial heart septal defect 1 (7); atrial heart septal defect 2 (1); atrial heart septal defect 3 (1); atrial heart septal defect 4 (1); atrial heart septal defect 5 (1); atrial heart septal defect 6 (1); atrial heart septal defect 7 (1); atrial heart septal defect 8 (2); atrial heart septal defect 9 (1); patent foramen ovale (98); Oculootofacial Dysplasia (1); Atrial Septal Defect, Secundum Type (1); Dursun Syndrome (1); Atrial Septal Defect with Atrioventricular Conduction Defects (1)
